Transcription factor: ZBTB32 (zinc finger and BTB domain containing 32)
Species: Homo sapiens
Database: ChEA3 tissue library, pancreas
Content: genes co-expressed with the factor in samples of this tissue

Co-expressed genes (300):
DDX60, FOXM1, RP11-22B23.2, C13orf42, IL9RP3, LRRK1, DNMT1, TCF19, CTD-2318O12.1, SMARCD2, SULT1A4, TAP2, RP11-551L14.7, IFIT3, DDX12P, CHAF1A, OASL, PRRC2A, CST6, F3, SCGB3A2, MTHFD1, MCM4, RP11-667M19.9, MEOX1,
RP11-551L14.8, PLA2G3, MTBP, ADCY7, XKR3, RP11-545J16.1, LINC00431, NCAPD2, LIG1, SLCO1B7, RP11-281P11.1, LMNB2, WDHD1, STS, DONSON, AC243687.1, SLCO1B3, MYO19, LMNB1, MORC2, SETP4, IL36RN, KIF18A, NT5E, RFWD3,
SH3TC2, E2F8, GART, MCM10, PLCB3, OSBPL3, DCBLD2, CDC6, RIGI, LRRC61, ASPM, P2RY2, MAPK12, OR7E4P, DSCC1, UHRF1, TRAP1, TNFRSF10A, ZNF488, PAQR4, LRRC71, ZBTB12, SMC4, DUXAP2, TAP1,
CALB2, RP11-22B23.1, OTX1, ANO1, DDX60L, CPXCR1, BPI, DHX16, HMGB2, LGALS9B, IL9R, BORA, ATAD2, TEX36, CYSRT1, TOP1MT, AC008265.2, AC013268.3, SIX4, DIAPH3, ATF6B, LLNLR-271C9.1, MYOF, IFIT2, PLBD1,
SAMD9, SMURF2, EN2, SHCBP1, PPM1F, WARS1, STMN3, NACC1, NEMP2, OR7E83P, LTB4R2, COTL1, MCM3, POLQ, TOP1, FANCI, GEN1, CEP250, IRAK1, CRYBB3, TCFL5, MTMR1, QRFP, CIT, PSMB8,
CTC-281F24.5, BCAR3, CDCA2, NCAPG2, NSD2, OR4C6, RCOR1, CLMB, XPO6, COLGALT1, TTLL12, RP1-97D16.1, RP11-599J14.2, SAPCD2, TCOF1, ANKS6, DHRS11, RTL10, HDGF, MEAK7, INCENP, TROAP, IFNWP19, DDX27, RP11-989E6.13,
SLCO1B1, MCM7, FDXR, GTF2H4, BCAN, NCAPG, TAF4, KHSRP, RP11-565P22.6, FERMT1, RRP1B, C8orf74, RP11-87N3.6, RCC2P4, TSSK5P, PYGL, ALG1L13P, PPT2, EZH2, CGREF1, TEX22, NAP1L4P1, KIF14, CTD-2537I9.19, UBQLN4,
MASTL, ISG15, PHF19, TEAD4, HNRNPA1P59, KIF18B, CCDC9B, MYO18A, CDT1, MCIDAS, IFITM1, HOXA11, SETSIP, DTL, PRDM8, CDCA7L, TOP2A, IFI44, SCEL, RP11-174O3.3, E2F1, CKAP2L, PPP1R18, JADE2, RP13-39P12.2,
TOMM40, EHMT2, ACACA, POGLUT3, EMP1, CALB1, AIF1L, PRR11, POLE, AKR7A2P1, ERCC2, NUP62, OVOL3, BTN2A3P, ANKRD27, OR8R1P, ZNF815P, CKAP5, PKMYT1, POLD1, ZNF861P, LIMK1, GPR17, FAM86HP, TRIM65,
USH1G, AGPAT1, CENPU, NAB1, PCSK9, PLCD3, CTD-2583A14.10, LY6G6C, ERI1, SKIC2, C6orf15, SNTB2, MPRIP, ADRB2, DBF4B, CAPRIN2, PAIP1P1, IL38, PACSIN3, SH3BP1, TACC3, MBOAT1, ESPL1, DLG1, CLIC1,
SOX7, CAPN1, TMEM191B, DEF6, GAPDHS, CAD, MYEOV, SLURP1, XXBAC-BPG246D15.9, NSMAF, IQGAP3, MCM6, CDC45, SUPT16H, PRX, CNN2P6, RP11-1094M14.7, SPIN4, ISL2, DHRS9, RP11-220H4.6, DUSP4, FLII, UNC93B4, NRM,
DRGX, IFI27, CDCA7, RP11-402P6.12, ASIC1, ALDH16A1, RP11-125O5.2, MRPL4, CABLES2, RP11-598D12.4, MYBL2, TPD52L2, CARS2, IGF2BP3, NUP85, IGFBP6, TNFSF9, TYSND1, RMI2, CTD-3199J23.6, HRCT1, RP11-1166P10.1, ACER3, PPM1G, TK1
